Gene list: LINC00945
Species: Homo sapiens
Database: Enrichr library lncHUB lncRNA Co-Expression
Set type: genes whose expression correlates most with the named gene across public RNA-seq samples
Resource: https://amp.pharm.mssm.edu/lnchub/

Genes (100):
DCLK2, GPM6A, PCDHGA6, KCNJ10, LRRTM3, CCDC88A, GRIA4, ATP1B2, TUBB2B, APC2, PCDHGA1, DOCK10, ADGRL3, MAST3, SCD5, SDC3, PCDHGA9, BCAN, NUDT3, PCDHGC5, GRIK4, SCRG1, RASSF2, CADM4, OLIG1,
DSCAM, MIR9-1HG, DISC1, CMTM5, GPM6B, PCDHGB5, SLC35F1, ILDR2, SLITRK2, PCDHGA7, PCDHGC4, CTNND2, PCDHGA8, DENND5A, QKI, SYT11, CRB1, TSPAN7, FAM131B, PCDHGB2, PCDHGA10, CLCN6, ST8SIA1, PHLPP1, NCAM1,
FYN, KIF1B, TCF12, ZCCHC24, GRIA3, PTPRZ1, CACNG7, POU3F2, MTSS2, TTYH2, KCNA10, PCDHGA12, PCDHGB1, CORO2B, PCDHGC3, GRID2, RFTN2, FAM168A, PCDHGB4, BAALC, SOX8, PCDHGB3, DNAJC18, PCDHGB6, ARNT2,
ASIC1, PCDHGA4, MAP2, PCDHGA3, NOVA1, LHFPL3, CLIP2, AKAP6, OLIG2, PCDHGA11, WSCD1, PCDHGB7, KAT2B, CLASP2, APBA2, PCDHGA2, CSPG5, TRIM9, NLGN3, VXN, PCDHGA5, TMOD2, IGSF11, FEZ1, LSAMP
